GOBP_ALKALOID_METABOLIC_PROCESS
Mus musculus, MSigDB 2026.2.Mm, GO biological process

alkaloid metabolic process

Exact source: GO:0009820

Members (13):
Ces2c, Ces2f, Cyp3a16, Ces2h, Ces2a, Cyp3a11, Cyp3a41a, Cyp3a44, Cyp1a2, Ces2g, Nnmt, Ces2b, Ces2e
